Okazaki fragment processing involved in mitotic DNA replication
Homo sapiens, Gene Ontology annotations

Any DNA replication, Okazaki fragment processing that is involved in mitotic cell cycle DNA replication.

Identifier: GO:1903461
Synonyms: DNA replication, Okazaki fragment processing involved in DNA replication involved in S phase involved in mitotic cell cycle; DNA replication, Okazaki fragment processing involved in DNA replication involved in S-phase involved in mitotic cell cycle; DNA replication, Okazaki fragment processing involved in mitotic nuclear cell cycle DNA replication
Parent terms: is a DNA replication, Okazaki fragment processing; is a mitotic cell cycle process; part of mitotic DNA replication
Aspect: biological process
Evidence codes: IBA biological aspect of ancestor

Genes annotated directly (1):
- LIG1 (DNA ligase 1): involved in, IBA
